Gene list: PMC3058407__F1
Species: Homo sapiens
Database: Harmonizome dataset PFOCR Pathway Figure Associations 2024
Description: Antiviral apoptotic pathway is mediated by IRF-3 and Bax (Pathway Figure Optical Character Recognition, )
Study: PMC3058407
Link: https://pfocr.wikipathways.org/figures/PMC3058407__F1.html
Set type: pathway
Association: protein-pathway associations extracted from figures in published literature
Measurement: association by literature curation

Genes (9):
- BAX (BCL2 associated X, apoptosis regulator)
- IRF3 (interferon regulatory factor 3)
- NOD2 (nucleotide binding oligomerization domain containing 2)
- TBK1 (TANK binding kinase 1)
- TLR3 (toll like receptor 3)
- TLR4 (toll like receptor 4)
- TRAF2 (TNF receptor associated factor 2)
- TRAF3 (TNF receptor associated factor 3)
- TRAF6 (TNF receptor associated factor 6)
